Set: Gallic acid BOSS
Species: Homo sapiens
Database: Enrichr library DSigDB
Set type: genes related to a drug: targets, kinase assay hits, perturbation signatures and literature links
Resource: http://tanlab.ucdenver.edu/DSigDB/DSigDBv1.0/

Genes (80):
- CSN2 (casein beta)
- STAT3 (signal transducer and activator of transcription 3)
- GAPDH (glyceraldehyde-3-phosphate dehydrogenase)
- PON2 (paraoxonase 2)
- VEGFA (vascular endothelial growth factor A)
- MAPK8 (mitogen-activated protein kinase 8)
- BORA (BORA aurora kinase A activator)
- BCL2 (BCL2 apoptosis regulator)
- BBS9 (Bardet-Biedl syndrome 9)
- OPTN (optineurin)
- TDP1 (tyrosyl-DNA phosphodiesterase 1)
- SOD1 (superoxide dismutase 1)
- NFE2L2 (NFE2 like bZIP transcription factor 2)
- POLK (DNA polymerase kappa)
- PARP2 (poly(ADP-ribose) polymerase 2)
- ICAM1 (intercellular adhesion molecule 1)
- HSD11B1 (hydroxysteroid 11-beta dehydrogenase 1)
- CDT1 (chromatin licensing and DNA replication factor 1)
- MAPK3 (mitogen-activated protein kinase 3)
- NSG1 (neuronal vesicle trafficking associated 1)
- XDH (xanthine dehydrogenase)
- IL6 (interleukin 6)
- MMP1 (matrix metallopeptidase 1)
- CSH1 (chorionic somatomammotropin hormone 1)
- SLC7A1 (solute carrier family 7 member 1)
- HSD17B10 (hydroxysteroid 17-beta dehydrogenase 10)
- RNASEH2A (ribonuclease H2 subunit A)
- INS (insulin)
- EPHB2 (EPH receptor B2)
- ROS1 (ROS proto-oncogene 1, receptor tyrosine kinase)
- ISYNA1 (inositol-3-phosphate synthase 1)
- CYCS (cytochrome c, somatic)
- MMP9 (matrix metallopeptidase 9)
- GINS1 (GINS complex subunit 1)
- ATP1B1 (ATPase Na+/K+ transporting subunit beta 1)
- REXO1L1P (REXO1 like 1, pseudogene)
- GPX1 (glutathione peroxidase 1)
- AURKB (aurora kinase B)
- PRSS3 (serine protease 3)
- F9 (coagulation factor IX)
- PPARG (peroxisome proliferator activated receptor gamma)
- HEBP1 (heme binding protein 1)
- AMY2A (amylase alpha 2A)
- VCAM1 (vascular cell adhesion molecule 1)
- TP53 (tumor protein p53)
- TYR (tyrosinase)
- CYP2C8 (cytochrome P450 family 2 subfamily C member 8)
- GLS (glutaminase)
- IRF6 (interferon regulatory factor 6)
- DECR1 (2,4-dienoyl-CoA reductase 1)
- CBL (Cbl proto-oncogene)
- APP (amyloid beta precursor protein)
- DDR2 (discoidin domain receptor tyrosine kinase 2)
- KDM4E (lysine demethylase 4E)
- ALB (albumin)
- CBX8 (chromobox 8)
- ALDH1A1 (aldehyde dehydrogenase 1 family member A1)
- VDR (vitamin D receptor)
- MTOR (mechanistic target of rapamycin kinase)
- MMP2 (matrix metallopeptidase 2)
- MPO (myeloperoxidase)
- AATF (apoptosis antagonizing transcription factor)
- G6PC1 (glucose-6-phosphatase catalytic subunit 1)
- LCN1 (lipocalin 1)
- ACHE (acetylcholinesterase (Yt blood group))
- EHMT2 (euchromatic histone lysine methyltransferase 2)
- ACKR5 (atypical chemokine receptor 5)
- LDHA (lactate dehydrogenase A)
- TNF (tumor necrosis factor)
- CASP3 (caspase 3)
- PGP (phosphoglycolate phosphatase)
- ACSM3 (acyl-CoA synthetase medium chain family member 3)
- ABCA1 (ATP binding cassette subfamily A member 1)
- MAPT (microtubule associated protein tau)
- CASP8 (caspase 8)
- POLD4 (DNA polymerase delta 4, accessory subunit)
- ALOX5 (arachidonate 5-lipoxygenase)
- HPGD (15-hydroxyprostaglandin dehydrogenase)
- CASP9 (caspase 9)
- KAT5 (lysine acetyltransferase 5)
